# severe congenital neutropenia 5

Organism: Mus musculus
Source: Alliance of Genome Resources disease annotations
Evidence codes: IEA electronic annotation

A severe congenital neutropenia characterized by neutropenia and neutrophil dysfunction, a lack of response to G-CSF, life-threatening infections, bone marrow fibrosis, and renal extramedullary hematopoiesis that has material basis in homozygous or compound heterozygous mutation in the VPS45 gene on chromosome 1q21.2.

Associated genes (1):
- Vps45 (vacuolar protein sorting 45): implicated via orthology, IEA based on VPS45 (Hsa), vps-45 (Cel)

Identifier: DOID:0112132
Synonyms: congenital neutropenia-bone marrow fibrosis-nephromegaly syndrome; congenital neutropenia-myelofibrosis-nephromegaly syndrome; SCN5; severe congenital neutropenia 5, autosomal recessive; VPS45 deficiency
Parent terms: is a severe congenital neutropenia; is a autosomal recessive disease
